microRNA set: protein activation cascade (GO:0072376)
Species: Mus musculus
Database: miEAA, GO Annotations indirect mature

microRNAs (1):
- mmu-miR-223-3p
